microRNA set: voltage-gated calcium channel activity (GO:0005245)
Species: Rattus norvegicus
Database: miEAA, GO Annotations indirect mature

microRNAs (1):
- rno-miR-34a-5p
